Zfp143 (zinc finger protein 143)
Mus musculus, DoRothEA

Confidence scale: A (highest, curated) to E (lowest, predicted from motifs or co-expression)

Confidence C, positive mode of regulation (51):
- Wwc1 (WW, C2 and coiled-coil domain containing 1)
- Slc38a1 (solute carrier family 38, member 1)
- Tpd52l1 (tumor protein D52-like 1)
- Cdyl (chromodomain protein, Y chromosome-like)
- Map4k4 (mitogen-activated protein kinase kinase kinase kinase 4)
- Rabgap1l (RAB GTPase activating protein 1-like)
- Dgki (diacylglycerol kinase, iota)
- Fbxl19 (F-box and leucine-rich repeat protein 19)
- Mideas (mitotic deacetylase associated SANT domain protein)
- Esco2 (establishment of sister chromatid cohesion N-acetyltransferase 2)
- Sptbn1 (spectrin beta, non-erythrocytic 1)
- Lmna (lamin A)
- Syn3 (synapsin III)
- Prdm11 (PR domain containing 11)
- Gatad2a (GATA zinc finger domain containing 2A)
- Rptor (regulatory associated protein of MTOR, complex 1)
- Cep162 (centrosomal protein 162)
- Tarbp1 (TAR RNA binding protein 1)
- Med13l (mediator complex subunit 13-like)
- Itpr1 (inositol 1,4,5-trisphosphate receptor 1)
- Dnajb6 (DnaJ heat shock protein family (Hsp40) member B6)
- Prpf31 (pre-mRNA processing factor 31)
- Vasp (vasodilator-stimulated phosphoprotein)
- Zmiz1 (zinc finger, MIZ-type containing 1)
- Mgrn1 (mahogunin, ring finger 1)
- Pacrg (PARK2 co-regulated)
- Dpysl5 (dihydropyrimidinase-like 5)
- Pde4a (phosphodiesterase 4A, cAMP specific)
- Pcbp1 (poly(rC) binding protein 1)
- Ctif (CBP80/20-dependent translation initiation factor)
- Osbp2 (oxysterol binding protein 2)
- Plec (plectin)
- Kcnn3 (potassium intermediate/small conductance calcium-activated channel, subfamily N, member 3)
- Taldo1 (transaldolase 1)
- Dock4 (dedicator of cytokinesis 4)
- Usp7 (ubiquitin specific peptidase 7)
- Dlg4 (discs large MAGUK scaffold protein 4)
- Fto (FTO alpha-ketoglutarate dependent dioxygenase)
- Fndc3b (fibronectin type III domain containing 3B)
- Prkn (parkin RBR E3 ubiquitin protein ligase)
- Pnpla6 (patatin-like phospholipase domain containing 6)
- Dip2c (disco interacting protein 2 homolog C)
- Mrps22 (mitochondrial ribosomal protein S22)
- Prkce (protein kinase C, epsilon)
- Dennd1a (DENN domain containing 1A)
- Ncoa1 (nuclear receptor coactivator 1)
- Vamp7 (vesicle-associated membrane protein 7)
- Nucb1 (nucleobindin 1)
- Msi2 (musashi RNA-binding protein 2)
- Frmd4a (FERM domain containing 4A)
- Pard3 (par-3 family cell polarity regulator)
